basement membrane
Mus musculus, Gene Ontology annotations

A collagen-containing extracellular matrix consisting of a thin layer of dense material found in various animal tissues interposed between the cells and the adjacent connective tissue. It consists of the basal lamina plus an associated layer of reticulin fibers.

Identifier: GO:0005604
Parent terms: is a extracellular matrix
Child terms with annotated genes: solid phase of basement membrane (98); gel phase of basement membrane (2)
Aspect: cellular component
Evidence codes: IBA biological aspect of ancestor; IDA direct assay; IEA electronic annotation; IPI physical interaction; ISO sequence orthology; ISS sequence or structural similarity; NAS non-traceable author statement; TAS traceable author statement

Genes annotated directly (82):
- Acan (aggrecan): located in, IDA (part of metanephros) PMID:16061471
- Ache (acetylcholinesterase): located in, IDA (part of skeletal muscle tissue) PMID:7885444
- Adamts1 (ADAM metallopeptidase with thrombospondin type 1 motif 1): located in, IDA (part of metanephros) PMID:16061471
- Agrn (agrin): is active in, IBA | located in, IDA (part of embryo) PMID:18757743; IDA (part of glomerular tuft) PMID:7670489; IDA PMID:11018052; ISO; 1 more
- Amelx (amelogenin, X-linked): located in, IDA (part of embryo) PMID:18757743
- Amtn (amelotin): is active in, IBA | located in, IDA PMID:16787391; ISO; IEA
- Ang (angiogenin, ribonuclease, RNase A family, 5): located in, ISS; ISO
- Cask (calcium/calmodulin dependent serine protein kinase): colocalizes with, IDA PMID:18664494; ISO | located in, ISO | part of, IDA PMID:18664494; IEA
- Ccdc80 (coiled-coil domain containing 80): is active in, IBA | located in, IDA PMID:18757743
- Cd151 (CD151 antigen): located in, ISO | part of, IEA
- Cfdp1 (craniofacial development protein 1): located in, TAS PMID:12153613
- Col15a1 (collagen, type XV, alpha 1): is active in, IBA | located in, IDA (part of embryo) PMID:18757743
- Col18a1 (collagen, type XVIII, alpha 1): located in, IDA PMID:12588956; IDA (part of brain pia mater) PMID:15254016; IDA (part of choroid plexus) PMID:15254016; IDA (part of blood vessel) PMID:15254016; 4 more
- Col28a1 (collagen, type XXVIII, alpha 1): located in, IDA PMID:16330543; IDA (part of Schwann cell; part of dorsal root ganglion) PMID:20830809; IEA
- Col2a1 (collagen, type II, alpha 1): located in, IDA (part of epithelial cell; part of ciliary epithelium) PMID:11273670
- Col4a1 (collagen, type IV, alpha 1): located in, IDA (part of urinary system) PMID:11511678; IDA PMID:11732842; IDA (part of extraembryonic endoderm) PMID:15895400; IDA (part of Reichert's membrane) PMID:15895400; 7 more
- Col4a2 (collagen, type IV, alpha 2): located in, IDA PMID:11732842; IDA PMID:16041630; IDA (part of embryo) PMID:18757743; IEA
- Col4a3 (collagen, type IV, alpha 3): located in, IDA PMID:11732842; IDA PMID:16041630; IDA (part of embryo) PMID:18757743; ISS; 2 more
- Col4a4 (collagen, type IV, alpha 4): located in, IDA PMID:10534397; IDA PMID:11732842; IDA PMID:19275937; IDA PMID:9264260; 3 more
- Col4a5 (collagen, type IV, alpha 5): located in, IDA PMID:10534397; IDA PMID:10965041; IDA PMID:11732842; IDA (part of embryo) PMID:18757743; 5 more
- Col4a6 (collagen, type IV, alpha 6): located in, IDA PMID:10534397; IDA PMID:11732842; IDA (part of embryo) PMID:18757743; IDA PMID:19275937; 2 more
- Col5a1 (collagen, type V, alpha 1): located in, IDA PMID:14676276
- Col6a1 (collagen, type VI, alpha 1): is active in, IDA PMID:31837950
- Col7a1 (collagen, type VII, alpha 1): is active in, IBA | located in, IDA (part of embryo) PMID:18757743; IDA (part of skin) PMID:19651211; IEA
- Dag1 (dystroglycan 1): is active in, IBA | located in, IDA (part of epithelial cell; part of left lung lobar bronchus epithelium) PMID:11798066; IDA (part of epithelial cell; part of right lung lobar bronchus epithelium) PMID:11798066; IDA (part of epithelial cell; part of submandibular gland epithelium) PMID:11798066; IDA (part of future spinal cord) PMID:23217742; 6 more
- Dlg1 (discs large MAGUK scaffold protein 1): located in, IDA PMID:24191021
- Efemp2 (epidermal growth factor-containing fibulin-like extracellular matrix protein 2): located in, IDA PMID:17324935; IEA
- Efna5 (ephrin A5): located in, IDA PMID:23242526
- Egfl6 (EGF-like-domain, multiple 6): located in, IDA PMID:18757743; IEA
- Egflam (EGF-like, fibronectin type III and laminin G domains): is active in, IBA | located in, IDA PMID:18757743
- Entpd1 (ectonucleoside triphosphate diphosphohydrolase 1): located in, IDA PMID:11929769
- Entpd2 (ectonucleoside triphosphate diphosphohydrolase 2): located in, IDA PMID:11929769
- Fbln1 (fibulin 1): located in, IDA (part of metanephros) PMID:16061471
- Fbn1 (fibrillin 1): located in, IEA; ISO
- Fn1 (fibronectin 1): located in, IDA (part of urinary system) PMID:11511678; IDA PMID:24191021; IDA (part of cardiovascular system) PMID:8984825; IDA (part of palatal shelf) PMID:8984825; 3 more
- Fras1 (Fraser extracellular matrix complex subunit 1): located in, IDA PMID:15345741; IDA PMID:15623520; IDA PMID:16880404; IDA (part of embryo; part of corneal epithelium; part of embryo; part of eyelid; part of epithelium) PMID:17251066; 2 more
- Frem1 (Fras1 related extracellular matrix protein 1): located in, IDA PMID:16880404; IDA (part of embryo; part of limb bud; part of apical ectodermal ridge; part of embryo; part of epithelium of lobar bronchus) PMID:17251066; IDA PMID:17596926; IDA (part of embryo) PMID:18757743; 1 more
- Frem2 (Fras1 related extracellular matrix protein 2): located in, IDA PMID:16880404; IDA (part of embryo; part of corneal epithelium; part of embryo; part of eyelid; part of epithelium) PMID:17251066; IDA PMID:17596926
- Frem3 (Fras1 related extracellular matrix protein 3): located in, IDA (part of embryo; part of corneal epithelium; part of embryo; part of eyelid; part of epithelium) PMID:17251066; IDA PMID:17462874; IDA PMID:17596926
- Hmcn1 (hemicentin 1): located in, IDA (part of epithelial cell; part of eye) PMID:17015624; IDA PMID:29488390; IDA PMID:32035013; IDA PMID:34504132; 1 more
- Hmcn2 (hemicentin 2): located in, IDA (part of epithelial cell; part of eye) PMID:17015624
- Hspg2 (perlecan (heparan sulfate proteoglycan 2)): located in, IDA (part of epithelial cell; part of endometrium luminal epithelium) PMID:10352025; IDA (part of uterus) PMID:10352025; IDA (part of blood vessel) PMID:10352025; IDA (part of brain) PMID:10579729; 18 more
- Itga6 (integrin alpha 6): located in, IDA (part of pancreas) PMID:9524190; IDA (part of salivary gland) PMID:9524190
- Itgb4 (integrin beta 4): located in, IDA PMID:17011173
- Lama1 (laminin, alpha 1): is active in, IBA | located in, IDA PMID:10639489; IDA (part of urinary system) PMID:11511678; IDA PMID:12051813; IDA PMID:12631063; 25 more
- Lama2 (laminin, alpha 2): is active in, IBA | located in, IDA PMID:12051813; IDA (part of Reichert's membrane) PMID:15895400; IDA (part of capillary) PMID:15895400; IDA (part of decidua) PMID:15895400; 7 more
- Lama3 (laminin, alpha 3): is active in, IBA | located in, IDA PMID:12051813; IDA (part of Reichert's membrane) PMID:15895400; IDA (part of capillary) PMID:15895400; IDA (part of decidua) PMID:15895400; 3 more
- Lama4 (laminin, alpha 4): is active in, IBA | located in, IDA (part of capillary) PMID:15895400; IDA (part of decidua) PMID:15895400; IDA (part of head of caudate nucleus) PMID:18757743; IDA PMID:9346933; 6 more
- Lama5 (laminin, alpha 5): is active in, IDA PMID:10651091; IBA | located in, IDA (part of epithelial cell) PMID:11507772; IDA PMID:12051813; IDA PMID:12743034; IDA PMID:12921739; 20 more
- Lamb1 (laminin B1): located in, IDA PMID:12631063; IDA PMID:12743034; IDA PMID:1292752; IDA (part of embryo) PMID:15102706; 19 more
- Lamb2 (laminin, beta 2): located in, IDA PMID:16041630; NAS PMID:1678389; IDA (part of glomerular tuft) PMID:7670489; IEA; 1 more
- Lamb3 (laminin, beta 3): located in, IDA (part of embryo) PMID:18757743; IDA (part of skin) PMID:8012114; IDA PMID:9264260; IEA; 1 more
- Lamc1 (laminin, gamma 1): is active in, IBA | located in, IDA PMID:12051813; IDA PMID:12743034; IDA PMID:1292752; IDA (part of extraembryonic endoderm) PMID:15895400; 17 more
- Lamc2 (laminin, gamma 2): is active in, IBA | located in, IDA PMID:11733994; IDA (part of Reichert's membrane) PMID:15895400; IDA (part of capillary) PMID:15895400; IDA (part of decidua) PMID:15895400; 3 more
- Lamc3 (laminin gamma 3): is active in, IBA | located in, IDA (part of embryo) PMID:18757743; IEA
- Loxl2 (lysyl oxidase-like 2): located in, ISS; IEA; ISO
- Matn2 (matrilin 2): located in, IDA PMID:19295126
- Megf9 (multiple EGF-like-domains 9): located in, IDA PMID:16981854; IEA
- Mmrn2 (multimerin 2): located in, IDA (part of embryo) PMID:18757743
- Nid1 (nidogen 1): located in, IDA (part of embryo ectoderm) PMID:10639489; TAS PMID:10958695; IDA PMID:12051813; IPI with PR:P02468 PMID:12243745; 20 more
- Nid2 (nidogen 2): is active in, IBA | located in, IPI with PR:P02468 PMID:12243745; IPI with Fbln2 PMID:12243745; IPI with Hspg2 PMID:12243745; IPI with UniProtKB:P02462 PMID:12243745; 11 more
- Npnt (nephronectin): located in, IDA (part of embryo) PMID:18757743; IDA PMID:21335239
- Ntn1 (netrin 1): is active in, IBA | located in, IDA (part of head of caudate nucleus) PMID:18757743
- Ntn4 (netrin 4): located in, IDA PMID:15186747; IDA (part of metanephros) PMID:17588941; IDA (part of embryo) PMID:18757743; IEA; 1 more
- P3h2 (prolyl 3-hydroxylase 2): located in, IDA (part of adult mammalian kidney) PMID:18487197
- Papln (papilin, proteoglycan-like sulfated glycoprotein): located in, IDA (part of embryo) PMID:18757743; IEA
- Pxdn (peroxidasin): located in, IDA PMID:22842973; IEA
- Rell2 (RELT-like 2): located in, IDA PMID:18757743
- Runx1 (runt related transcription factor 1): located in, IDA PMID:17011173
- Smoc1 (SPARC related modular calcium binding 1): is active in, IBA | located in, IDA (part of embryo) PMID:18757743; IEA
- Smoc2 (SPARC related modular calcium binding 2): is active in, IBA | located in, IDA PMID:18757743; IEA
- Spn (sialophorin): located in, IDA (part of glomerular basement membrane of mature renal corpuscle) PMID:7514104; IDA (part of endometrium) PMID:7514104; IDA (part of bronchus) PMID:7514104
- Thbs2 (thrombospondin 2): located in, IDA (part of stomach glandular region epithelium) PMID:10669089; IDA (part of mandible) PMID:10669089; IDA (part of tooth) PMID:10669089
- Thbs4 (thrombospondin 4): located in, IEA; ISO
- Timp1 (tissue inhibitor of metalloproteinase 1): located in, IDA PMID:12950084; ISO; IEA
- Timp2 (tissue inhibitor of metalloproteinase 2): located in, IDA PMID:12950084
- Timp3 (tissue inhibitor of metalloproteinase 3): located in, IDA PMID:12950084
- Tnc (tenascin C): located in, IDA (part of prostate duct) PMID:18950615; IDA PMID:18950615; IDA (part of epithelial cell; part of spleen) PMID:7687262; IDA (part of epithelial cell; part of thymus) PMID:7687262; 1 more
- Ush2a (usherin): located in, IDA PMID:14676276; IEA; ISO
- Vwa1 (von Willebrand factor A domain containing 1): located in, IDA PMID:18314316; IDA PMID:18757743; IEA
- Vwa2 (von Willebrand factor A domain containing 2): is active in, IBA | located in, IDA (part of skin) PMID:19651211; IDA (part of ureter) PMID:19651211; IDA (part of renal distal tubule) PMID:19651211; IDA (part of macula densa) PMID:19651211; 1 more
- Vwc2 (von Willebrand factor C domain containing 2): located in, IDA PMID:18757743; IEA

Genes annotated directly: located in, ISO; IEA (5):
- Acta2 (actin alpha 2, smooth muscle, aorta)
- Serpinf1 (serine (or cysteine) peptidase inhibitor, clade F, member 1)
- Vtn (vitronectin)
- Tgfbi (transforming growth factor, beta induced)
- Cst3 (cystatin C)

Genes annotated directly: located in, ISO (20):
- Alb (albumin)
- Ang2 (angiogenin, ribonuclease A family, member 2)
- Ang3 (angiogenin, ribonuclease A family, member 3)
- Ang4 (angiogenin, ribonuclease A family, member 4)
- Ang5 (angiogenin, ribonuclease A family, member 5)
- Ang6 (angiogenin, ribonuclease A family, member 6)
- Efemp1 (epidermal growth factor-containing fibulin-like extracellular matrix protein 1)
- Fgf9 (fibroblast growth factor 9)
- Gsto1 (glutathione S-transferase omega 1)
- Itgb1 (integrin beta 1 (fibronectin receptor beta))
- Loxl1 (lysyl oxidase-like 1)
- Nphs1 (nephrosis 1, nephrin)
- P3h1 (prolyl 3-hydroxylase 1)
- Ptn (pleiotrophin)
- Rpsa (ribosomal protein SA)
- Smc3 (structural maintenance of chromosomes 3)
- Tgfb2 (transforming growth factor, beta 2)
- Tinag (tubulointerstitial nephritis antigen)
- Trf (transferrin)
- Vegfa (vascular endothelial growth factor A)

Genes annotated directly: located in, IEA (6):
Anxa2, Sparc, Col8a1, Lad1, Col8a2, Col17a1

Genes annotated directly: is active in, IBA (8):
Col16a1 Megf11 Col22a1 Col13a1 Ntn3 Col9a3 Col24a1 Ntn5

Complexes and other annotated entities (4):
- Laminin111-nidogen complex: located in, NAS PMID:1678389
- Tenascin-C complex: located in, IDA PMID:18950615
- Laminin211-nidogen complex: located in, NAS PMID:1678389
- Laminin221-nidogen complex: located in, NAS PMID:1678389

Further genes annotated to more specific terms (47):
Aebp1, Bmper, Cilp, Cilp2, Coch, Col19a1, Colq, Creld1, Crim1, Ecm1, Edil3, Fbln2, Fbln5, Fbln7, Fbn2, Fgl2, Gas6, Igfbp1, Igfbp2, Igfbp3, Igfbp4, Igfbp5, Igfbp6, Igfbp7, Igfbpl1,
Ltbp3, Ltbp4, Matn3, Matn4, Megf6, Mmrn1, Nell1, Ntng1, Ntng2, Oit3, Pcolce, Pcolce2, Pmp22, Postn, Rspo1, Rspo2, Rspo3, Rspo4, Slit2, Slit3, Thbs1, Thsd4
